# long radius

Organism: Mus musculus
Source: Mouse Genome Informatics, Mammalian Phenotype annotations of single-gene genotypes

increased length of the short bone of the lateral forearm

Genes whose perturbation gives this phenotype (3):
- Fgfr3 (fibroblast growth factor receptor 3): Fgfr3<tm1Dor>/Fgfr3<tm1Dor> PMID:14751559
- Islr (immunoglobulin superfamily containing leucine-rich repeat): Islr<tm1b(EUCOMM)Wtsi>/Islr<tm1b(EUCOMM)Wtsi> PMID:26924503
- Socs2 (suppressor of cytokine signaling 2): Socs2<tm1Wehi>/Socs2<tm1Wehi> PMID:10890450

Identifier: MP:0008951
Synonyms: increased radius length
Parent terms: is a increased length of long bones; is a increased radius size
